long-term memory (GO:0007616)
Caenorhabditis elegans, WormEnrichr library GO Biological Process AutoRIF

Set type: genes linked to the term through PubMed papers that mention both

Genes (14):
- aak-2 (5'-AMP-activated protein kinase catalytic subunit alpha-2)
- age-1 (Phosphatidylinositol 3-kinase age-1)
- daf-2 (Insulin-like receptor subunit beta;Protein kinase domain-containing protein;receptor protein-tyrosine kinase)
- gap-1 (C2 domain-containing protein;GTPase Activating Protein family;Ras GTPase-activating protein gap-1)
- gap-2 (Ras GTPase-activating protein gap-2)
- gap-3 (Ras-GAP domain-containing protein;SH2 domain-containing protein)
- gld-2 (Poly(A) RNA polymerase gld-2;polynucleotide adenylyltransferase)
- gld-3 (Defective in germ line development protein 3)
- let-60 (Ras protein let-60)
- neg-1 (Negative Effect on Gut development)
- odr-2 (Homolog of Odr-2 (Two);Protein quiver;Protein sleepless)
- pos-1 (RNA-binding protein pos-1)
- sir-2.1 (NAD-dependent protein deacetylase sir-2.1)
- skn-1 (BZIP domain-containing protein;Protein skinhead-1)
